ZNF208 (zinc finger protein 208)
Homo sapiens, ChEA3 tissue library, lung

Content: genes co-expressed with the factor in samples of this tissue

Co-expressed genes (300):
KCNA7, NANOG, C2orf81, ANKLE1, A1BG, TPH2, CA5A, ZNF169, ZKSCAN3, PPP5D1P, ABHD12B, RP11-307A17.2, ZNF506, ZNF788P, NOS1, ATP1A4, C2orf92, LRRC57, NIBAN3, OPRD1, CFAP92, PLEKHD1, MCF2L2, GYG2P1, FAM153B,
FAM221A, ZNF793, SLC24A2, MROH7, HLA-L, RP11-226E21.4, ZNF529, KIAA2012, TRIM73, CA6, CTC-281F24.3, AC008072.1, KCNV1, TSLIG3C, IGHVII-30-43, ZNF519, GUSBP3, RP1-274L7.4, SERPINA10, RP5-1000K24.2, STRC, PDE6A, RP11-231P20.2, CCDC30, KCNK6,
TCF23, KCNB1, ZNF568, CHRNA7, RAD51D, CCDC158, MYOM3, CCDC122, NXNL2, RPS6KA5, CYB5R5, ASPA, RP11-74M13.4, AC004813.1, GALR1, KIF6, EYS, TBC1D32, KLHL33, ZNF665, ACSM2A, MYT1L, MYLK3, RILPL2, TCAF2,
ZNF766, ZNF382, MYO15A, XKR5, SLCO1A2, ZNF716, MGAT4C, ZNF273, PMP2, CTD-2554C21.2, ABRAXAS1, ZNF670-ZNF695, TCTN1, ZNF493, CRYBB2P1, ACOT11, CRACR2A, LPAL2, CDH8, RP11-484L7.2, SLC14A2, ZNF556, CCL28, XKR9, NEGR1,
SPTLC3, RP11-153M7.3, CCDC169, HELB, RASGRP3, LRRTM4, RP11-402K9.1, SCART1, RP1-76C18.1, SLC35E3, AC008132.13, SLC22A25, RGMA, RP11-111M22.2, GADL1, TMPRSS11BNL, FBXO15, ABCA9, PCDHA4, TMEM266, KIR3DX1, ZNF383, HTN1, PGM5P2, WTIP,
GABRG3, PNLIPRP1, MTRFR, SSTR2, PKD1L2, LINC02898, RDH16, SLC7A14, SFXN2, ZNF471, RP11-10O17.1, CFAP69, ZNF445, HINFP, FAM228B, EFCAB3, RP11-308D16.2, TSSC2, ANKRD20A3P, ATP5MGL, OR11A1, C4orf36, TPTE2P2, RP11-646I6.3, FER1L5,
CHST6, ZC3H11D, CYB5R4, AP002962.1, ATP10B, RP11-526A4.1, OR4A14P, C4BPB, ASB3, TERB1, SPINK9, POTEC, MAB21L3, FGGY, ZNF675, XKR4, SHC4, DRAXIN, FAM47E, NOS2P3, TECRL, AL023806.1, RP11-9J18.1, SPATA6L, TYRO3,
ALG11, ZNF99, TMEM212, ZSCAN30, HERC2P5, REDIC1, CCDC90B, CYP3A5, C15orf40, GLIPR1L2, FAM135B, ADAMTSL3, HERC2P8, COX18, ZNF765, LDHAL6CP, EPPIN, GSG1, CCDC125, CYP46A1, GNRHR2, RP11-551L14.4, PARP15, RP5-1063M23.3, CHST12,
GK5, PIGL, OR7E94P, UNC80, SULT1B1, IGFL4, RP11-47I22.4, FRRS1L, HRH4, INO80C, SCN11A, ZDHHC15, CATSPER2, RP1L1, RP11-455G16.1, IYD, SLC27A5, FOXL2NB, DYNAP, HTN3, ERVW-1, PGBD2, KATNAL2, OPRM1, REXO1L1P,
SIGLEC8, ZNF785, TTC7B, ZNF562, RP11-192H23.4, TOGARAM2, RGSL1, SLC2A5, TMEM182, ADH4, RP11-536C10.3, CATSPERG, L2HGDH, SCN10A, GRIN2B, STK33, BBS5, DCDC1, KIAA1328, INTU, DNM1P46, FRMD1, MTO1, COL28A1, ABHD1,
FGF13, DRC8, HTRA4, ABCC9, ALDH1L1, ZNF385C, RASEF, UTS2B, ASTN2, AC073333.1, ZNF585B, DELEC1, CYSLTR1, ANKRD20A8P, ZBTB8A, LIPG, CACNB4, APOL4, SLC51A, FSIP2, NPFFR1, ZBTB8B, KPNA5, SCAI, UNC13C,
LRTM3, EFCAB6, CAPS2, CHP2, NME7, SRD5A1, OPHN1, TEX9, ZNF891, RP11-169L17.3, PACRGL, EPB41L4A, ZNF677, DPY19L2P2, ATP5F1AP10, ANKRD30BP2, MRLN, CLN5, RNFT2, MIPOL1, ACSM2B, ARHGAP42P5, DMAC2L, PATE4, TBC1D8B
